# alpha-1,3-mannosyltransferase activity (GO:0000033)

Organism: Mus musculus
Source: miEAA, GO Annotations indirect mature

microRNAs (7):
mmu-miR-136-5p mmu-miR-15a-5p mmu-miR-190a-5p mmu-miR-26a-5p mmu-miR-30e-5p mmu-miR-34b-5p mmu-miR-541-5p
